# plasma membrane (GO:0005886)

Organism: Arabidopsis thaliana
Source: miEAA, GO Annotations indirect mature

microRNAs (1):
- ath-miR172b-3p
